Organism: Xenopus tropicalis
Source: Gene Ontology annotations
Aspect: biological process
Evidence codes: IBA biological aspect of ancestor

Genes annotated directly: involved in, IBA (4):
bcs1l, cox18, maip1, oxa1l

GO term: protein insertion into mitochondrial inner membrane from matrix
The process in which a protein is incorporated into the mitochondrial inner membrane from the matrix side. This includes membrane insertion of newly synthesized mitochondrially-encoded proteins, and insertion of nuclear-encoded proteins after their import into the mitochondrial matrix.
Identifier: GO:0032979
Synonyms: insertion of proteins into the mitochondrial membrane from the inner side; protein insertion into mitochondrial inner membrane from matrix side; protein insertion into mitochondrial membrane from inner side
Parent terms: is a inner mitochondrial membrane organization; is a protein insertion into mitochondrial membrane
